Organism: Rattus norvegicus
Source: Gene Ontology annotations
Aspect: molecular function
Evidence codes: EXP inferred from experiment; IBA biological aspect of ancestor; IEA electronic annotation; ISO sequence orthology

Genes annotated directly (2):
- Dao: enables, EXP PMID:21981077; IEA; IBA; ISO
- Ddo: enables, IEA

GO term: D-amino-acid oxidase activity
Catalysis of the reaction: a D-alpha-amino acid + H2O + O2 = a 2-oxocarboxylate + H2O2 + NH4+.
Identifier: GO:0003884
Parent terms: is a primary methylamine oxidase activity
Child terms with annotated genes: D-aspartate oxidase activity (1); glycine oxidase activity (1); D-glutamate oxidase activity (1)
